Organism: Mus musculus
Source: Enrichr library MGI Mammalian Phenotype Level 4 2024
Set type: genes associated with a phenotype
Resource: http://www.informatics.jax.org/

Genes (20):
- Clcn1 (chloride channel, voltage-sensitive 1)
- Mybpc2 (myosin binding protein C, fast-type)
- Stim1 (stromal interaction molecule 1)
- Limch1 (LIM and calponin homology domains 1)
- Atp2a1 (ATPase, Ca++ transporting, cardiac muscle, fast twitch 1)
- Prkg1 (protein kinase, cGMP-dependent, type I)
- Casq1 (calsequestrin 1)
- Mbnl2 (muscleblind like splicing factor 2)
- Tardbp (TAR DNA binding protein)
- Mybpc3 (myosin binding protein C, cardiac)
- Npr2 (natriuretic peptide receptor 2)
- Irag1 (inositol 1,4,5-triphosphate receptor associated 1)
- Ryr1 (ryanodine receptor 1, skeletal muscle)
- Scn4a (sodium channel, voltage-gated, type IV, alpha)
- Cfh (complement component factor h)
- Dmd (dystrophin, muscular dystrophy)
- Ar (androgen receptor)
- Col19a1 (collagen, type XIX, alpha 1)
- Scn8a (sodium channel, voltage-gated, type VIII, alpha)
- Apoe (apolipoprotein E)

Gene set: Impaired Muscle Relaxation MP:0003157
